interleukin-18 binding (GO:0042007)
Homo sapiens, miEAA, GO Annotations indirect mature

microRNAs (2):
hsa-miR-124-3p, hsa-miR-335-5p
